Risovalisib
Homo sapiens, Probes & Drugs

Targets (5):
- PIK3CD (phosphatidylinositol-4,5-bisphosphate 3-kinase catalytic subunit delta): biochemical pActivity 7.1
- RAF1 (Raf-1 proto-oncogene, serine/threonine kinase): biochemical pActivity 6.0
- PIK3R1 (phosphoinositide-3-kinase regulatory subunit 1): biochemical pActivity 6.22
- PIK3CB (phosphatidylinositol-4,5-bisphosphate 3-kinase catalytic subunit beta): biochemical pActivity 6.22
- PIK3CA (phosphatidylinositol-4,5-bisphosphate 3-kinase catalytic subunit alpha): inhibitor; biochemical pActivity 8.23
